# NLRP3 inflammasome complex

Organism: Xenopus tropicalis
Source: Gene Ontology annotations
Aspect: cellular component
Evidence codes: IBA biological aspect of ancestor

An inflammasome complex that consists of three components, NLRP3 (NALP3), PYCARD and caspase-1. It is activated upon exposure to whole pathogens, as well as a number of structurally diverse pathogen- and danger-associated molecular patterns (PAMPs and DAMPs) and environmental irritants. Whole pathogens demonstrated to activate the NLRP3 inflammasome complex include the fungi Candida albicans and Saccharomyces cerevisiae, bacteria that produce pore-forming toxins, including Listeria monocytogenes and Staphylococcus aureus, and viruses such as Sendai virus, adenovirus, and influenza virus.

Genes annotated directly: part of, IBA (8):
LOC108644487, nlrp1, LOC101732196, LOC108648783, LOC100487218, LOC116407632, LOC116407562, casp1

Identifier: GO:0072559
Synonyms: NALP3 inflammasome complex
Parent terms: is a canonical inflammasome complex
